Organism: Mus musculus
Source: miEAA, miRTarBase mature

microRNAs (1):
- mmu-miR-340-5p

microRNA set: Anp32e
